Hormone-sensitive lipase (HSL)-mediated triacylglycerol hydrolysis
Homo sapiens, Harmonizome dataset Reactome Pathways

Link: http://www.reactome.org/PathwayBrowser/#/R-HSA-163560
Set type: pathway
Association: protein-pathway associations from curated pathways
Measurement: association by literature curation

Genes (12):
PPP1CA, ABHD5, PPP1CC, LIPE, FABP4, CAV1, PLIN1, PRKACB, PPP1CB, PRKACA, PRKACG, MGLL
